Organism: Caenorhabditis elegans
Source: WormEnrichr library GO Biological Process GeneRIF Predicted zscore
Set type: genes predicted for the term from their co-expression with genes already linked to it

Genes (200):
glna-1, B0511.12, rbg-1, sec-16A.1, cyp-34A8, pde-12, K09E9.1, cnnm-2, F55F8.3, tag-124, lst-6, tbc-9, ivns-1, psd-1, bpl-1, C28H8.3, uncp-18, ced-7, F54D5.2, epg-5, cest-32, klf-1, F09E5.10, ced-5, pab-1,
tbc-14, nkcc-1, hda-6, fipr-4, hpo-27, acl-12, F53C11.5, cogc-2, F55G11.6, fshr-1, rbm-25, chc-1, F55A11.1, ears-2, sysm-1, fzr-1, gck-1, trm-1, F53C11.1, vps-54, pis-1, C08F1.8, nte-1, ani-2, cyp-32A1,
C39D10.7, tgs-1, ptr-13, ints-11, nspe-6, C52B9.4, atp-1, odr-8, Y73B6BL.31, C53B7.3, tat-5, vacl-14, hrg-11.4, dpf-7, ztf-17, pad-1, C56C10.11, M01F1.4, slc-5A12, ztf-7, Y55F3C.13, F09G2.1, eat-6, clh-5, xbp-1,
aex-1, rfth-1, F10G7.9, gon-2, C11G10.1, sec-61.A, C04B4.5, hum-1, ndg-4, tag-51, ret-1, tre-2, F44A2.3, hgap-2, fem-1, ints-2, hecd-1, let-502, mfsc-1, F35C11.4, rme-8, C39E9.8, W08G11.3, agef-1, gldi-8,
C47G2.4, fbxa-188, lact-3, F55G11.7, vps-15, Y54E2A.4, B0546.3, rrf-3, mfsd-8.2, enpl-1, F43H9.4, Y75B8A.13, F40B5.2, sphk-1, mes-6, ncr-1, ugt-41, F28C1.3, D1044.6, kola-5, pitr-1, piki-1, srp-6, ekl-6, nhl-2,
frm-4, Y55F3AM.9, F23F1.6, W01F3.2, phkb-1, ztf-18, sulp-4, ptr-8, B0303.11, cyp-34A7, mlt-7, sta-2, mtm-10, aco-1, pld-1, M02D8.5, idpp-13, pezo-1, F59A6.10, F23H11.2, mbd-2, B0001.3, dog-1, cra-1, tat-1,
plc-4, itsn-1, spl-3, kdin-1, Y53F4B.18, D1065.2, aak-1, pod-2, gldi-2, acy-4, frm-10, vps-51, nhr-5, smg-1, glb-33, C17H12.6, gex-3, C30G12.2, F11F1.1, farl-11, lin-45, pms-2, rap-1, lrpr-1, rbc-1,
gpi-1, snx-13, viln-1, nhx-4, pifk-1A, exoc-7, kola-2, eef-2, tag-77, yap-1, clk-2, srh-36, jmjd-4, scav-2, sec-31, ppk-3, aars-1, cyld-1, lec-11, ceh-92, F19C6.4, rme-1, C50D2.7, B0244.6, ogdh-1

Set: phospholipid catabolic process (GO:0009395)
